ZAP-70 deficiency
Homo sapiens, Enrichr library Rare Diseases AutoRIF ARCHS4 Predictions

Set type: genes associated with a disease
Resource: https://amp.pharm.mssm.edu/geneshot/

Genes (200):
ABCA7, ABTB1, ACAP1, ADAM8, ADCY7, ADGRE2, ADGRE5, AKNA, ALOX5, AOAH, AP5B1, APBB1IP, APOBR, ARAP1, ARHGAP25, ARHGAP27, ARHGAP30, ARHGAP4, ARHGAP45, ARHGAP9, ARHGEF1, ARPC1B, ARRB2, ATG16L2, BCL3,
BTN3A1, C5AR1, CCDC88B, CCR1, CD37, CD4, CD48, CD53, CDC42SE1, CFP, CORO1A, CORO7, COTL1, CSF2RB, CSK, CTSS, CYBA, CYTH1, CYTH4, DEF6, DENND1C, DOCK2, DOCK8, DOK2, DOK3,
DPEP2, EFHD2, EHBP1L1, ELF4, EVI2B, FERMT3, FGD3, FGR, FMNL1, FPR1, GBP2, GMIP, GNAI2, GPSM3, GRK2, GRK6, HCK, HCLS1, HLA-A, HLA-B, HLA-C, HLA-E, ICAM3, IKZF1, IL10RA,
IL16, IL17RA, IL4R, IL6R, INPP5D, IRF1, IRF9, ITGAL, ITGAX, JAK3, JAML, KLF13, LAPTM5, LCP1, LCP2, LGALS9, LILRA1, LILRA6, LILRB2, LILRB3, LIMD2, LITAF, LRCH4, LRRC25, LSP1,
LYN, MAN2B1, MGAT1, MOB3A, MPEG1, MX2, MYD88, MYO1F, MYO1G, MYO9B, NADK, NBEAL2, NCF1, NCF1B, NCF1C, NCF2, NCF4, NCKAP1L, NFAM1, NFKB2, NLRC5, NOD2, OSCAR, PARP10, PARVG,
PIK3AP1, PIK3CD, PIK3R5, PILRA, PLCB2, PLEKHO2, PPM1M, PPP1R18, PRKCD, PSD4, PSTPIP1, PTAFR, PTK2B, PTPN6, PTPRC, R3HDM4, RAC2, RASAL3, RASGRP2, RASSF5, RELB, RELT, RGS14, RHOG, RIN3,
RIPOR2, RNF149, RNF166, RPS6KA1, RUNX3, SASH3, SBNO2, SECTM1, SELL, SELPLG, SH3BP1, SHKBP1, SIGLEC5, SIGLEC9, SIPA1, SIRPB1, SIRPB2, SMAP2, SPI1, STAT6, STK40, STX11, STXBP2, SUN2, TAGAP,
TAP1, TBC1D10C, TBXAS1, TCIRG1, TFEB, TGFB1, THEMIS2, TLR2, TLR8, TMC6, TMC8, TNFRSF14, TNFRSF1B, TNIP1, TYK2, TYMP, UNC13D, UNC93B1, VASP, VAV1, VSIR, WAS, WIPF1, XPO6, ZDHHC18
